neonatal jaundice
Rattus norvegicus, Alliance of Genome Resources disease annotations

A pigmentation disease characterized by a high level of bilirubin in the blood, causing a yellowing of the skin and other tissues of a newborn infant.

Identifier: DOID:2383
Synonyms: icterus gravis neonatorum; neonatal icterus; physiological neonatal jaundice; severe jaundice in neonate; severe jaundice in newborn
Parent terms: is a pigmentation disease; is a Neonatal Hyperbilirubinemia
Child terms with annotated genes: Dubin-Johnson syndrome (5)
Evidence codes: IEA electronic annotation

Associated genes (1):
- G6pd (glucose-6-phosphate dehydrogenase): implicated via orthology, IEA based on G6PD (Hsa)

Further genes annotated to more specific terms (5):
Abcc2 Rdx Slco1a4 Abcc3 Slco1a1
